Organism: Homo sapiens
Source: Enrichr library Rummagene signatures
Set type: gene sets mined from supplementary tables of open-access papers
Resource: https://rummagene.com/

Labelled up (1304):
AARSD1, AATF, ABCB4, ACO1, ACOT11, ACOX2, ACTR6, ADAMTS3, ADAP1, ADCY2, ADRM1, AGAP2, AGGF1, AGO3, AGPS, AHCTF1, AHSA1, AIPL1, AK1, AKAP12, AKR1B10, AKR1B15, ALDH16A1, ALDH1L1, ALDH5A1,
ALMS1, ALYREF, AMH, AMPD3, ANAPC1, ANGEL2, ANKHD1, ANKHD1-EIF4EBP3, ANKRD11, ANKRD17, ANKRD23, ANKRD26, ANKRD42, ANLN, ANP32B, AP1S3, APEX2, APOBEC3B, APOBEC3D, APOBEC3F, APOBEC3G, APOBEC3H, APPL1, ARFGEF1, ARHGAP11A,
ARHGEF26, ARID3A, ARID3B, ARPC5L, ASB1, ASB16, ASCC3, ASCL1, ASPM, ASXL2, ATAD2, ATAD5, ATP10A, ATP13A3, ATP6V0D2, AVEN, AVPR2, AXL, AZGP1, B3GNT3, BAG2, BAG5, BAIAP2L2, BARD1, BAZ1A,
BAZ1B, BCAN, BCLAF1, BCOR, BDH1, BLM, BLTP2, BMP2K, BMP6, BNIP2, BOD1L1, BPTF, BRCA1, BRCA2, BRCC3, BRI3BP, BRIP1, BRIX1, BRMS1L, BUB1, BUB1B, C1QBP, C1QTNF2, C2CD3, CA9,
CACYBP, CALHM2, CALN1, CAMSAP1, CAMSAP2, CAPG, CARD10, CARMIL3, CASP1, CASP6, CASP8AP2, CAVIN4, CCBE1, CCDC15, CCDC169-SOHLH2, CCDC18, CCDC188, CCDC28A, CCDC34, CCDC77, CCN1, CCNA2, CCNE2, CCP110, CCT5,
CD109, CD33, CD5L, CD96, CDC123, CDC25A, CDC37, CDC40, CDC42BPA, CDC42BPG, CDC45, CDC6, CDCA2, CDCA3, CDCA5, CDCA8, CDH18, CDK1, CDK12, CDK3, CDK5RAP2, CDK9, CDT1, CDYL2, CEACAM21,
CEBPZ, CEMIP, CEMIP2, CENPC, CENPE, CENPF, CENPH, CENPI, CENPM, CENPP, CENPQ, CENPS, CENPS-CORT, CENPU, CEP128, CEP135, CEP152, CEP164, CEP192, CEP250, CEP290, CEP295, CEP295NL, CEP55, CEP78,
CFAP119, CFAP53, CFAP97, CHAF1A, CHAF1B, CHD4, CHEK1, CHEK2, CHERP, CHRM2, CHST1, CHST5, CHST6, CHTF18, CHUK, CIP2A, CIZ1, CKAP2L, CKAP5, CKMT1A, CKMT1B, CLCF1, CLEC2D, CLEC2L, CLIP4,
CLNS1A, CLSPN, CLTC, CMAS, CMTM4, CNBD1, CNDP1, CNOT10, COL24A1, COL6A2, COL9A3, COQ10A, COQ2, COQ4, CORO1A, CORO7, CPAP, CPED1, CPNE7, CPSF3, CRACR2A, CREB3L1, CREM, CRNKL1, CRYBG3,
CSE1L, CSNK2A1, CSNK2A3, CSPP1, CSTF2, CT45A1, CT45A10, CT45A2, CT45A3, CT45A5, CT45A6, CT45A7, CT45A8, CT45A9, CTAGE1, CTAGE15, CTAGE4, CTAGE6, CTAGE8, CTAGE9, CTCF, CTCFL, CTNNAL1, CTNNB1, CTPS1,
CTR9, CUL3, CWC22, DCAF13, DCK, DCLRE1A, DCLRE1B, DDAH1, DDHD1, DDIAS, DDX18, DDX19A, DDX27, DDX46, DEPDC1B, DGKG, DGKI, DHFR, DHFR2, DHTKD1, DHX38, DHX57, DHX8, DHX9, DIAPH1,
DIAPH3, DIP2B, DIS3, DLAT, DNA2, DNAAF1, DNAJC12, DNAJC13, DNAJC22, DNAJC7, DNAJC9, DNM1, DNM1L, DNMT1, DNTTIP2, DOCK9, DOK3, DPM2, DPP3, DPP9, DROSHA, DSCC1, DSN1, DTL, DUSP10,
DUSP2, DYNC2H1, DYRK3, E2F1, E2F2, E2F8, EBNA1BP2, ECHDC2, EDRF1, EEA1, EEF1B2, EFNB2, EGR1, EHBP1L1, EID3, EIF3C, EIF3CL, EIF3I, EIF4G1, EIF5B, ELOA, ELOF1, EME1, EMG1, EML6,
ENC1, ENG, EPAS1, EPB41L1, EPHA2, EPHB6, EPOP, EPRS1, ERCC6, ERCC6L, ERI1, ERI2, ESCO2, ESPL1, ETV3, EXO1, EXO5, EXOC1, EXOSC3, EYA4, EZH2, F2RL2, FAIM, FAM111A, FAM161A,
FAM180A, FANCA, FANCB, FANCD2, FANCE, FANCG, FANCI, FANCM, FAP, FASTKD5, FBXL6, FBXO38, FBXO43, FBXO45, FBXW7, FCHO1, FCMR, FEN1, FGFR2, FLNA, FLNB, FOCAD, FOS, FOSB, FOSL1,
FOXM1, FOXRED2, FPGS, FRG2, FRG2B, FRG2C, FTSJ3, FUBP3, GALNT18, GAPVD1, GAR1, GAS1, GBE1, GCAT, GCLC, GCLM, GDAP1, GEMIN5, GEMIN6, GEN1, GFRA1, GIMAP5, GINS1, GINS2, GLB1L3,
GLYCTK, GMCL1, GMCL2, GMNN, GNB3, GNG11, GOLGA1, GOLGA2, GOLGA4, GOLGA7B, GPATCH11, GPATCH2, GPATCH4, GPATCH8, GPD2, GPN2, GPR143, GPR153, GPR162, GPR19, GPR3, GPRIN1, GPS2, GPSM3, GPX1,
GRPR, GSR, GSTCD, GTF2A1, GYS1, H2AC20, H2AZ1, HARS1, HARS2, HASPIN, HAUS6, HCN3, HDAC9, HEATR1, HEATR5B, HECTD1, HELLS, HES1, HIVEP2, HJURP, HLX, HMGB3, HMGN2, HMGN5, HMMR,
HNRNPA1, HNRNPA1L2, HNRNPA1L3, HNRNPA3, HNRNPM, HNRNPU, HNRNPUL2, HOMER1, HR, HRK, HSP90AA1, HSP90AA4P, HSPD1, HSPH1, HTATSF1, HYPK, IARS2, ID1, IDE, IER2, IER3, IFFO2, IFT54, IGFN1, IK,
IKBKE, IL23R, IL24, IL2RB, INCENP, ING2, INTS1, IPO11, IPO4, IPO5, IPO7, IPPK, IQGAP2, IQGAP3, IQSEC1, ISG20L2, ISY1, ISY1-RAB43, ITGB8, ITGBL1, ITPR3, JMJD7-PLA2G4B, JUNB, KANK2, KAT6A,
KCNAB3, KCNQ5, KCP, KCTD14, KHDC1, KHDC1L, KIAA1671, KIF11, KIF14, KIF15, KIF18B, KIF1B, KIF1C, KIF20B, KIF21A, KIF23, KIF24, KIF2A, KIF2C, KIF3B, KIF4A, KIF4B, KIF5C, KIFC1, KLF4,
KLK1, KLK6, KLRC4-KLRK1, KLRK1, KMT2A, KNL1, KNSTRN, KNTC1, KPNB1, KRR1, KRT10, KRT75, KRT80, KRTAP19-3, KTN1, KYNU, LAMA1, LANCL2, LAT, LBR, LCA5L, LCAT, LCP1, LEMD3, LEO1,
LIME1, LLPH, LMNB1, LMNB2, LMO1, LRBA, LRPPRC, LRRC37A, LRRC37A2, LRRC37A3, LRRC37B, LRRCC1, LTB4R, LTBP1, LUC7L2, LUZP1, LYN, LYPLA2, LYRM7, M6PR, MACF1, MAD2L1, MAFB, MAGEA1, MAGEA10,
MAGEA11, MAGEA12, MAGEA2, MAGEA2B, MAGEA3, MAGEA4, MAGEA6, MAGEA8, MAGEA9, MAGEA9B, MAGEB1, MAGEB2, MAGEB4, MAGEB6, MAGEB6B, MAK16, MAP1A, MAP3K2, MAP3K20, MAP3K4, MAP4K1, MAP7D3, MAPKAP1, MASTL, MCM10,
MCM2, MCM3, MCM4, MCM5, MCM6, MCM7, MCM8, MCMBP, MCTP2, MDK, MEA1, MED17, MEF2C, MELK, METTL14, METTL17, METTL2A, METTL2B, MFAP1, MGST1, MIA2, MINDY2, MINDY4, MIOS, MIS18BP1,
MKI67, MKS1, MLKL, MMP11, MMP2, MMP8, MMS22L, MND1, MNS1, MPP4, MPZ, MRM2, MROH6, MRPL18, MRPS26, MSH2, MSH3, MSH6, MTBP, MTCL2, MTF1, MTFR2, MTHFD1, MTIF2, MTMR7,
MUSTN1, MVB12B, MYBBP1A, MYBL1, MYBL2, MYCBP2, MYH10, MYH9, MYLK3, MYO19, MYO1D, MYO9A, MYOF, MYOM2, MYRF, N4BP2, NAA15, NASP, NBN, NCALD, NCAPD2, NCAPD3, NCAPG, NCAPG2, NCAPH,
NCBP1, NCKAP5, NCOR1, NDC80, NDOR1, NDP, NDRG4, NDUFAF8, NEDD1, NEDD4, NEIL3, NEK3, NEMP1, NES, NEURL1B, NFKBIZ, NGDN, NHERF2, NLRC4, NOC2L, NOC3L, NOL10, NOL4L, NOL8, NOLC1,
NOTCH1, NR4A1, NR4A3, NR6A1, NRGN, NSD2, NSUN2, NUAK1, NUCLEOLIN, NUDC, NUDT15, NUP107, NUP153, NUP155, NUP160, NUP205, NUP58, NUSAP1, NYAP1, OCA2, ODC1, OGDHL, OPA1, OR2A1, OR2A42,
ORC1, OSBPL11, OSGEP, OSGIN1, OSR2, OTUD7A, OXCT1, OXSR1, PA2G4, PAK1IP1, PALB2, PALM2AKAP2, PAQR3, PARG, PARP1, PARPBP, PASK, PATJ, PATZ1, PAX8, PBK, PBRM1, PBX3, PCDHGA3, PCDHGA4,
PCDHGA9, PCDHGB2, PCGF6, PCLAF, PCLO, PCM1, PCNA, PCNT, PCSK9, PCYT2, PDCD10, PDCD11, PDP1, PDS5A, PDSS1, PDZD8, PEDS1, PEDS1-UBE2V1, PERM1, PEX26, PFDN6, PGGT1B, PGM2, PHACTR3, PHF14,
PHF3, PHIP, PHRF1, PHTF1, PIBF1, PICK1, PIGW, PIK3AP1, PIK3C2A, PIK3C3, PIK3R4, PINLYP, PKMYT1, PLA2G4B, PLAA, PLAUR, PLCB3, PLCXD1, PLEC, PLEKHN1, PLK3, PLK4, PLXNC1, PM20D2, PNMA1,
PNPLA3, POF1B, POLA1, POLA2, POLD3, POLE, POLE2, POLQ, POLR1E, POLR2A, POLR2D, POLR3A, POLR3B, POP1, PPID, PPIP5K2, PPM1G, PPME1, PPP1R12A, PPP1R9A, PPP6C, PRIM1, PRIM2, PRKACB, PRKAG2,
PRKAR1B, PRKCA, PRKDC, PROP1, PRPF18, PRPF19, PRPF4, PRPF8, PRR22, PSMB10, PSMB7, PSMC1, PSMC3, PSMC3IP, PSMC4, PSMD1, PSMD11, PSMD12, PSMD14, PSMD2, PSME4, PTCHD4, PTGER4, PTGES, PTGES2,
PTGES3L-AARSD1, PTK2B, PTN, PTPN11, PTPN14, PTPRC, PTPRCAP, PTPRE, PTPRN, PTRH1, PUS7L, QSER1, RAB13, RAB26, RAB39A, RAB3GAP2, RAB5IF, RABEPK, RACGAP1, RAD1, RAD51, RAD51AP1, RAD54L, RADX, RALGAPB,
RALGPS2, RAMAC, RAMACL, RANBP2, RANBP3L, RAP1GAP, RAPGEF2, RARS1, RASGEF1A, RB1CC1, RBBP8, RBL1, RBM28, RBM3, RBM6, RDH8, RECQL, RECQL4, REXO5, RFC1, RFC2, RFC3, RFC4, RFC5, RFWD3,
RGS16, RGS3, RHOF, RHOT2, RIF1, RILP, RIMBP3, RIMBP3B, RIMBP3C, RINT1, RMI1, RNF168, RNF20, RNLS, RNMT, RNPEP, ROCK2, RPA2, RPAP3, RPH3AL, RPS27A, RPS6KA5, RRM1, RRM2, RRN3,
RRN3P2, RRP12, RRP1B, RSF1, RTKN2, RTTN, S100A4, SACK1D, SACS, SAMD15, SAP25, SAP30, SART1, SART3, SASS6, SBNO1, SCML2, SCN8A, SCRIB, SCX, SDC1, SEC23IP, SEMA3G, SEMA4D, SEMA5A,
SEMA6D, SERBP1, SERF1A, SERF1B, SERPIND1, SERPINE1, SERTAD4, SETD6, SETX, SF3A3, SF3B2, SF3B3, SFI1, SFXN2, SGO1, SGO2, SH2D5, SH3BP2, SH3PXD2B, SH3TC1, SHC3, SHCBP1, SIGLEC6, SIK1, SIK2,
SIN3A, SKA1, SKA3, SKIL, SKP2, SLAMF7, SLAMF9, SLC10A3, SLC12A8, SLC16A8, SLC1A3, SLC25A10, SLC25A19, SLC25A25, SLC25A34, SLC27A4, SLC30A6, SLC37A1, SLC52A3, SLC8A1, SLF1, SLF2, SLIRP, SLK, SLTM,
SLU7, SLX1A, SLX1B, SMAGP, SMARCA2, SMARCA5, SMARCAD1, SMARCC1, SMC1A, SMC2, SMC3, SMC4, SMC5, SMC6, SMCHD1, SMIM15, SMN1, SMN2, SMU1, SNAI1, SNAPC4, SNRNP200, SNX22, SNX29, SNX29P2,
SNX9, SOCS2, SOHLH2, SORBS1, SOWAHC, SPAG5, SPAG9, SPATA33, SPC24, SPC25, SPDYE4, SPICE1, SPNS2, SPRY1, SPSB2, SPTBN2, SRBD1, SRPK1, SRRM3, SSRP1, SSX1, SSX2, SSX2B, SSX2IP, SSX3,
SSX4, SSX4B, SSX5, SSX6P, SSX7, SSX8P, SSX9P, STAC, STAG1, STAG2, STARD8, STIL, STRBP, STRN, STXBP1, STXBP2, SULT1A1, SULT1A2, SULT1A3, SULT1A4, SUN3, SUPT16H, SUPT6H, SURF2, SURF6,
SVIP, SYF2, SYNCRIP, SYNJ1, SYT14, TACC3, TADA2A, TAF1, TAF13, TAF1C, TAF1L, TAF3, TAF5, TAF9B, TAOK3, TASOR2, TBC1D12, TBK1, TBPL1, TBX22, TBX3, TCEA3, TCEANC2, TCF19, TCOF1,
TCP1, TDP1, TDRD9, TEDC2, TENT4B, TENT5B, TERT, TESPA1, TFB2M, TFDP1, TFDP3, TFR2, TFRC, TGS1, THOC5, THOP1, THSD1, TICRR, TIMELESS, TIMM8A, TIPIN, TJP2, TLCD1, TLN2, TMC6,
TMEM100, TMEM14B, TMEM14C, TMEM14DP, TMEM14EP, TMEM191B, TMEM191C, TMEM232, TMEM238, TMEM255A, TMEM74, TMPO, TMTC1, TNFAIP3, TNFAIP8, TNNI3, TNPO1, TNRC6C, TNS1, TOMM22, TOMM34, TOMM6, TONSL, TOP2A, TOP2B,
TOP3A, TOPBP1, TOR1AIP2, TOR3A, TP53, TPM3, TPP2, TPR, TPRKB, TPX2, TRAF1, TRAIP, TRAK2, TRAPPC10, TREX1, TREX2, TRIM43, TRIM43B, TRIM49, TRIM49B, TRIM49C, TRIM49D1, TRIM49D2, TRIM51, TRIM51G,
TRIM62, TRIM64, TRIM64B, TRIM64C, TRIM77, TRIP11, TRIP12, TRIP13, TRMT6, TRPV3, TRUB2, TSC2, TSNAX, TSR1, TTC21B, TTC3, TTF1, TTF2, TTI1, TTK, TTLL12, TTLL5, TUBB, TUBB4B, TUBGCP3,
TUSC1, TUSC2, TXNRD1, TYMS, TYRP1, U2SURP, UACA, UBE3A, UBL7, UBLCP1, UBR3, UBR7, UCHL5, UHRF1, ULBP1, ULBP2, ULBP3, UNC13A, UNC13C, UPF3B, URB1, URB2, URM1, USP1, USP13,
USP16, USP2, USP31, USP38, USP7, USP8, UTP11, UTP14A, UTP14C, UTP20, UTP25, VANGL1, VIRMA, VMA21, VRK1, VWA8, VWF, WDHD1, WDR3, WDR53, WDR62, WDR76, WDR90, WFDC1, WNT10B,
WRN, WTIP, XPO1, XRCC5, YJEFN3, YRDC, ZBTB34, ZBTB38, ZBTB43, ZC3H12A, ZC3H13, ZFP69, ZFR, ZFYVE16, ZGRF1, ZNF107, ZNF112, ZNF142, ZNF180, ZNF208, ZNF267, ZNF274, ZNF318, ZNF324, ZNF324B,
ZNF354B, ZNF367, ZNF395, ZNF45, ZNF488, ZNF518A, ZNF551, ZNF557, ZNF558, ZNF605, ZNF646, ZNF670, ZNF729, ZNF780A, ZNF780B, ZNF836, ZNF841, ZNF880, ZNF91, ZNF99, ZNHIT6, ZPR1, ZSCAN5A, ZSCAN5B, ZSCAN5C,
ZSCAN5DP, ZWILCH, ZWINT, ZYG11A

Gene set: PMC7668614-pone.0242384.s065.xlsx-S8-Li-435-to-1oT-435 Up DN-Gene Symbol 1
Study: PMC7668614
